# positive regulation of Notch signaling pathway (GO:0045747)

Organism: Danio rerio
Source: FishEnrichr library GO Biological Process GeneRIF Predicted zscore
Set type: genes predicted for the term from their co-expression with genes already linked to it

Genes (108):
ajuba, and1, aplnra, arf1, arf5, arxa, ascl1a, ascl1b, atp2a1, boc, carm1, cav3, ccndx, cdk1, cdkn1ca, cdon, cemip2, chrnd, col18a1a, col2a1b, col4a5, col4a6, crabp2a, cyp26c1, dbx1b,
dhfr, dla, dld, dlx4b, dlx5a, dpy30, e2f7, eif1axb, epha4a, evx2, ewsr1a, fezf2, fgf4, fras1, frem2a, frem3, fzd7a, gar1, gbx2, gli1, gli2a, gli2b, greb1, hdac1, her12,
her2, her8a, hes1, hgfa, hoxb1a, hoxb8a, hoxc9a, hoxd4a, id1, igf2bp1, irx7, isl2a, mdka, meis1b, meis3, meox1, myf5, naca, neurog1, nkx2.7, nkx6-1, nkx6-2, nog1, notch3, nr2f1a,
ntn1b, olig4, otpb, otx2b, pbx4, pitx3, plod1a, pmm2, prim1, ptmab, rax, rpl22, rpl36, rps19, s1pr1, sae1, sec31a, selenoh, selenon, serpinh1b, six3b, smo, smyd1b, sox11a, sox2,
sox21a, sp9, tfap2a, tnnt2c, tnnt3a, vsx2, wls, yap1
